# Agranular insular area, dorsal part, layer 6a

Organism: Mus musculus (genes given as human orthologs)
Source: Harmonizome dataset Allen Brain Atlas Adult Mouse Brain Tissue Gene Expression Profiles
Set type: tissue
Association: gene-tissue associations by differential expression of gene across tissues
Measurement: gene expression by in situ hybridization

High expression (533):
GNG2, ADD1, GNB4, ADAM10, SPPL2C, SDK1, OPRK1, BMP8A, GPATCH1, IFNK, PRSS12, POLR2K, SH3GL3, WDR4, SERINC4, HS3ST2, GALNT14, ZNF668, GBP5, METTL13, LNX1, TYROBP, IGSF21, MED22, OR1S1,
KRT80, GXYLT2, RMND5B, CYB5A, HAAO, NTNG2, PGBD1, SHPK, TNPO2, SLC35F3, PON3, NAGK, SSBP3, ANKRA2, CELA2A, CASK, CLRN1, OR7C1, PPP1R35, AP3S1, GFRA2, SNRPB2, LKAAEAR1, B3GNT2, HACE1,
GRIPAP1, CD47, ABI2, SLC25A44, RNF224, PADI1, SSMEM1, PDRG1, KLK5, FBXL3, YWHAB, LRFN2, TRIM14, LMBRD2, RTN4RL2, SLITRK5, ISLR2, OR6F1, PDE7B, CLIC5, ACTG1, PPP2R2C, SERTAD1, PDGFA, PSMD7,
NDUFC2, SREBF2, CACNB1, PDIA5, ST14, GNAO1, PRKAG1, OR4M1, CPB1, RUFY4, HOXD13, ASIC5, FYRD1, PJA2, TREM1, POU5F1, NPHP4, PPFIA3, ITGA7, VPS8, GTSF1, NANOG, GPR155, CCKBR, GPD2,
TMEM221, STK32C, DOK5, SEL1L, DUSP29, TNNC1, TGIF2LX, CIBAR1, C11orf97, MERTK, RGS12, DOCK3, NPAT, UTP25, ADCY2, DPPA5, FLRT1, TM9SF3, FHL2, WSB2, ST6GALNAC6, C10orf90, SERINC1, CWC25, MNX1,
GAS2L3, MLF2, SYT12, ZNF317, RNF167, XKR7, MAPK11, KIF11, ARF1, ROCK2, SDHB, ME3, GASK1A, ITGAD, SRR, MOCS3, ZNF382, JAZF1, TMEM256, SFRP5, LRRN4, GIT1, TMEM14A, B3GALT2, SLC41A2,
GALNT2, C1orf185, MRPL38, VOPP1, ITPA, APOM, ATG16L1, CLSPN, ACKR3, MED26, BMP3, PTPRU, GTF2H3, CD3E, SAMD7, SATB2, DKK3, VCPIP1, CLEC7A, NCALD, ENTPD5, PIP4K2C, AGK, ADAD1, KISS1,
EPHB6, PRPH2, NOTCH1, ACTN4, RCCD1, CD28, NPTX1, BEST1, IL17A, NANOS2, RAB26, MLLT10, SPG11, ATP6V0C, PKN1, SERPINA7, PDLIM1, EPN2, KIAA0319, MICAL1, RAP2A, PABPN1L, CTCF, KREMEN1, RTN1,
DDA1, RUNX3, RSPO2, SF3B5, RAB7A, PLOD2, KIAA1191, CCL21, RARB, TWIST1, STXBP5, SERPINB4, LRRK2, C12orf71, KCNMB4, ARHGAP25, NMT1, GRPR, LAMB3, HGFAC, NETO2, BEND7, KCTD11, THOP1, SLC36A1,
FBXO42, ACO1, PPP1R1A, TNR, RNF130, SMAP1, TBC1D24, SMYD3, REG1A, CHRND, ARMC8, FBXW9, KLF14, GCNT2, CWH43, YEATS4, DPM2, UPK1A, TOMM40, SYNPR, KIAA1217, POMK, IQCC, TCAF1, YAP1,
RLN1, ZKSCAN8, ILF2, AP2A2, MYADM, NNMT, RAB44, SEMA4F, STMN1, PDC, PRSS33, PGAP1, MYOF, RECQL4, MTPN, KHDRBS3, SQOR, SLC25A14, PCNX1, AGA, MRPL44, SYNGR4, SLITRK1, KIF17, PNLIPRP2,
RDH12, AZIN1, DZIP3, CEP20, CCDC116, CZIB, CHST1, RBSN, DDX19B, MARCHF6, THRA, CDIPT, HTR2A, CTNNA1, OR11H6, VSTM2B, TLE4, PRKCI, VPS35, PPP1CA, SCYL3, TPD52, ARPC3, H2BC7, TTC9B,
NT5C2, KCNT2, TBR1, NAA16, BET1L, OR56A3, RUNX2, PDZRN4, INIP, CHMP1A, AOPEP, NDST1, NBEA, TAOK1, TCTN3, PTGS1, FAT1, NFIB, PCSK9, ARHGAP23, QTGAL, BATF2, BRIP1, TUBA1B, TP53INP1,
P4HA1, LDLRAD4, ADCK1, AMZ2, CYLD, LRRIQ1, SNX18, CXXC5, LARP1, CACNB3, PHACTR1, DKC1, GJB4, SORBS2, MZB1, TRIM35, KCNJ6, LCMT1, SGTB, VMP1, FANCD2, ARL6IP5, NT5C, TRIQK, GCM2,
TUSC2, ZNF366, CIPC, EXOC7, CYRIB, CDH9, PDE1A, ATOH8, RALY, GADL1, CRX, ENC1, ROGDI, RNF207, EID2, SOX18, YPEL3, DDOST, DNAH14, ERICH6, VPS54, EVC, IDH3A, PSMB10, B4GALT2,
ZRANB3, SYNJ1, ATP2B2, VDAC1, PPP1R12A, RXFP1, BRD7, FAR1, NDFIP2, KRIT1, TAX1BP1, CPNE4, CYP2C9, TRAPPC6B, ADA, LINS1, SCN2A, AFG3L2, DAB2IP, GNG12, MTPAP, TANGO2, DLGAP3, CAB39, CYBA,
FIMP1, GAPVD1, KCNMB3, SPIRE1, CDK9, RALA, AP4S1, TEX10, RIPOR1, SERINC2, TNNT2, EXOSC6, STIM2, TMEM95, EMC2, POU2F2, BZW1, MEX3A, EI24, CRK, ACAP3, HEBP1, LZTR1, PSMD8, MEAF6,
PAICS, ETV5, SYNE4, GLOD5, FRAS1, PIBF1, INS, OPN1SW, TEX12, DISC1, BAG4, FER, NEK7, IVNS1ABP, WDR27, RAB3IP, EFNA1, TRIM71, PPME1, SNX12, SPTLC3, PSRC1, TPM3, TLK1, CRACR2A,
BRAP, CD2BP2, HAGH, IRF5, FAM110D, SLC35F1, CDC37, SERPINA6, PDGFC, C17orf67, MMADHC, SDF2L1, EIPR1, GASK1B, BACE1, VPS53, NLN, LTO1, KLK9, PER3, TAF9, NKAPD1, DUSP3, MINDY4, TET1,
NUDCD3, GLYCTK, FAM110C, SIRPA, RPS19BP1, CLDN14, NLRP4, NFYA, TSPAN3, DOK1, ESPNL, POLR1D, PTPRT, EPB42, ATP6V0D1, SELENOO, HSBP1, NEXN, MBTD1, RYBP, SLC2A9, PSPH, GRINA, ZNF710, FAT3,
PRICKLE1, LIPG, ASCC3, KCTD10, SEC63, AKAP6, CCDC175, WDR41, RXRG, SENP3, GDF5, ASIC4, PPP1R9A, INO80, LPCAT3, ACKR2, MMP17, EGF, MINDY2, POLR2E, ATP13A3, SOCS2, PKDREJ, SRPK3, ZNF469,
PRRC1, OSMR, SIGLEC10, DIABLO, RALBP1, LRRC69, RPTN, ADGRF3

Low expression (608):
MOGAT1, TMPRSS11F, PIERCE2, MASP2, CDC7, TIE1, GPHA2, SULT6B1, PCDHB1, CCL25, FAM168B, C19orf38, PAFAH1B3, CLDN4, DNAH5, PACSIN2, OR13J1, TAFA4, HORMAD1, DDX55, TESPA1, ACBD7, VAMP1, VSIG10, ZBTB7B,
TAOK2, PAPPA, ZXDC, PLA2G7, SLC16A3, ANO2, TTC4, OCM, TSPAN6, CABP4, PIP4P1, SPINK8, HDC, CCND3, SECTM1, UNC13C, CAMP, PRKCSH, MROH7, ARMH1, C5orf46, PDIA6, ZNF566, DAAM2, PBXIP1,
PREX2, UPK1B, ITGA2, SPDYA, PRPS2, TXNRD1, TRIM56, IVD, SLC13A3, KCTD8, RING1, TSPAN8, SH3TC2, TEX11, ANKUB1, ORAI1, CENPI, SPTSSB, PCDH10, TMEM106C, OR14J1, CRLF2, AHCYL2, SELENOV, SYTL3,
FAU, TMEM145, NXNL2, SGSM3, VPREB3, B3GNT5, CHTF18, CD84, OR56A4, DNAJC27, RERE, ABAT, PKD2L1, SLC2A1, PDE6C, PARVA, FAM193A, FAM89B, IL17RB, FTCD, DLX2, TOB2, LRAT, ST6GALNAC3, JUND,
CHMP6, HTRA2, TSC22D1, TIMP2, TTLL1, NLRP3, PRRX2, KNDC1, PNPLA3, CACFD1, DNAH11, SIL1, MIER1, LCP2, PRPF38B, ALDH9A1, ATP1B2, VWA5A, SLC29A4, SMAD6, PRSS42P, KLC4, ZNF627, RANBP10, TEX47,
SNX4, CMAS, HLX, FCHSD2, IL27RA, ATP1A2, CRYGN, OR1J1, ODF2, ZFP91, SNCG, SGMS1, P2RX5, SMG1, RBP1, SLC38A4, CLPSL2, GUCY2F, MXRA8, KCNN3, UQCRFS1, MMP15, TEX36, FNBP1, SREBF1,
WDR31, DPYSL2, VEGFD, EPYC, PIGT, JUN, LMTK1, VEGFA, SLC51A, STAT3, BCAN, SPINT2, TBC1D25, SMPD2, LHX5, STX18, FN1, RNF212, SERINC5, SFRP2, RCL1, GTPBP10, PCID2, TTC38, CRYBG1,
ZNF726, CBLIF, IRS2, CIZ1, PAH, CREB3L1, MPI, MAP3K20, SOWAHB, ITGB5, TRIM38, CGNL1, ABHD11, EPCIP, PDE6B, GJB6, KCNK15, GPR149, LEMD2, BICC1, UBN2, P3H2, RPL3L, BEND6, CLCC1,
GFAP, MAPK15, GPN3, TMX4, TTLL7, IQSEC1, SETD1A, CD3D, FFAR3, ZYG11A, GJA1, SLC5A2, GJB1, SLC2A4, KRT81, GLUL, PTGDS, NEK8, VCP, TNFRSF13C, HEATR6, CLN6, CLK1, NINL, DYDC1,
MFSD6L, B9D2, C4orf46, SPARCL1, PRUNE2, PPIB, DNAJC5G, HCN4, ERI2, KIRREL2, NFKBID, ACTR5, COX4I1, PHLDA1, POU4F1, APC2, TIMP3, VIM, GABARAP, FBXO41, LPIN1, TRMT1L, TIFA, GPR37L1, SERPINB1,
ATP11C, EFR3B, FAN1, C2, CLUH, NUDT4, CSRP2, TMEM184B, STON2, CALHM4, CEPT1, RAB3GAP2, PHLDB2, WFDC9, OR52B4, P2RX6, ATP11A, SRP19, S100A16, PADI2, CCKAR, SP1, KRTDAP, FGF8, RBM34,
ARHGAP12, TLN1, SLC46A1, RTRAF, TFCP2, PHF2, NOTCH2, RANBP1, ODAD1, GPRC5B, VSX2, CAMK2D, TOM1L2, FCF1, ZNF24, NUBPL, SLC17A2, LYRM4, NDRG3, TTK, ALPK3, RASSF4, OAT, OSR2, MCC,
OLIG2, DGCR2, SLC18A2, MRAP2, MFSD2A, EPAS1, SLC24A4, USP21, LUC7L2, POLR2H, IFT172, LETM2, NSUN4, BEX3, LHX9, MKRN2OS, MFNG, AGTRAP, NRXN1, LMBR1L, PANK4, OR4N5, WNT2B, LIG3, PIEZO1,
GABRA2, DOCK5, MC3R, ANTKMT, ZC3HAV1, ARFIP1, ARRDC1, HOXB6, HMGA1, DNLZ, ST8SIA1, TRAP1, CP, CARS1, TRIP4, TMEM14C, CLK3, AQP4, PRR18, HSPE1, CFL2, TMIGD1, TNXB, SSBP1, TUBE1,
ALDOC, SLC6A19, LRRC72, DRAP1, ATP6V1B2, CDK20, ZNF23, CARMIL3, RHPN1, DISP2, OR1M1, PIM3, MED21, TRAF5, MKI67, C16orf54, NDUFAF7, P2RY1, RICTOR, SLC25A39, KCNIP1, ACTN2, SLC26A5, VARS1, TRPM3,
SERPINF1, LAMP1, VWA8, CMTM8, ADGRF4, SLC11A2, EML3, MYH13, ID3, LNPEP, DENND1B, TMEM229A, CECR2, TMEM106A, TAS2R41, BLMH, MATCAP1, RPGR, SFXN5, MMP7, SRCAP, CITED1, NRSN1, MT-ND3, TYW5,
RPL12, APPL2, CBR1, ARHGAP6, SLC4A1, AGO1, WDR35, CHAD, MYLK, LAPTM4A, MACROH2A2, MAP3K4, CIDEB, CHPT1, ZNF182, SLC44A4, CHRNA3, RRP1B, LCT, PPP1R10, MLC1, CDC50B, KL, RPS6KB2, SLC39A12,
NDRG2, CELSR3, TINAGL1, XCL1, ATP5PF, FRRS1, SPR, PPP4C, LANCL1, CAVIN4, FABP12, KCP, KLF2, LY86, SPAG1, RASSF8, RARRES2, MRPS15, CCDC92, CDC42EP5, CCDC93, HTR4, OSBPL7, MRPL18, EDN2,
BTBD3, INAVA, FBXO44, UTS2B, OR52L1, EIF1B, ISYNA1, IGF2, TSHZ1, GP6, PIGZ, WBP2NL, ANXA4, SSPOP, TNRC6A, TPRA1, STYXL1, PGGT1B, CDKN3, GDPD4, MRPL19, PHLPP1, SOX15, GLIPR2, TLCD3B,
USP8, STMN4, ODF2L, HOXD9, CNTNAP2, ARHGEF26, PHYKPL, EPB41L5, PCGF2, EPB41L3, FADS2, MTM1, DTWD2, TRIM28, PIGH, TEAD1, FKBP6, ERAS, SMCO2, BSDC1, CLASP1, HLA-DQA1, PRDX1, USP40, ATP1A4,
C1QL2, RAB2B, UCP2, RAB11A, GPX2, MAGED2, MYCBPAP, ICAM2, AGBL1, LYRM1, UBASH3A, PKIG, PLA2G12A, GBGT1, SPECC1, PIGG, THUMPD2, SHKBP1, TMX1, SLC20A2, AGO3, PRXL2B, PCNX3, DUSP2, TAS1R3,
TCF19, KCNJ16, SAMD4A, BLOC1S4, KLC1, SAT1, BEGAIN, GSX2, SYNE2, CCDC47, CYP4F12, VEGFB, IPO8, CAV3, CFD, YARS1, OASL, PTPN13, TJP3, TMEM62, KLK6, MMEL1, OR51E1, TM9SF4, QKI,
SLFNL1, SHROOM1, TOPBP1, CDH23, STAT1, MMP14, ACTRT2, RFT1, MAB21L2, ANKRD29, ERICH6B, MED18, MANBA, LOC728392, HOXC9, FLYWCH2, RPRD1B, JUNB, VCL, ANXA5, XAB2, AGO2, TESK1, DDRGK1, GUCY2D,
ANKRD33, SASS6, ZNF780A, C1orf52, SLC38A2, ITPR2, G3BP1, EOGT, ADISSP, WNT6, KIAA0040, PRND, MED16, KIF2C, HMBOX1, TMEM45B, ADHFE1, GNL2, TSSK4, GCNT3, APP, POLD4, ARHGEF10, LPAR6, ANK1,
SLC34A3, SLC35A3, ADAP2, SELENOP, VLDLR, REEP5, LAMP2, TMEM260
